Organism: Homo sapiens
Source: ChEA3 tissue library, ovary
Content: genes co-expressed with the factor in samples of this tissue

Co-expressed genes (300):
PHF20L1, EFR3A, RNF139, ZNF572, RBM27, ZBTB41, VCPIP1, OXR1, RBM12B, WWP1, NR1D2, THUMPD1, CUL5, DERL1, ATP6V1C1, ENDOD1, NR3C1, WASHC5, TMED7, PIK3CA, EXOC1, HIPK3, DCTN4, PTK2, SUCO,
PJA2, EDEM3, LYSMD3, C5orf24, RAD21, AC159540.14, G3BP1, NBN, STEAP2, FRG1BP, UBE3A, DDX6, DPP8, MAN1A2, YTHDF3, PANK3, SLC25A46, ZNF252P, ARL5A, DPY19L4, DENND1B, FBXL4, UHMK1, EEF1AKMT2, ZNRF2,
DCUN1D1, ATP6V1A, CLOCK, LRPPRC, SGMS1, EMC2, ZNF518A, NAA50, PCGF5, ZNF644, SREK1, SP3, SKIC3, AZIN1, CAPN7, ZNF800, TM9SF3, CRYBG3, PTEN, AQR, MKLN1, FAM3C, ZNF148, FZD6, MOB1B,
EIF3H, TENT2, ATAD2, ARFGEF1, PPP3R1, CANX, RMP64, RAB14, MSANTD4, FAM20B, SOCS5, MTX3, ATP2B1, CD2AP, AFTPH, PDS5A, TMEM65, SH3GLB1, UBR5, ATP11B, ARMC1, RAB22A, BIRC6, TLR3, DCLRE1A,
AP3B1, SNX16, GTF2A1, SMC5, RPL30, MTDH, AFF4, PUM2, ARHGAP5, EIF3E, CDKN1B, TRIP12, SLC25A36, ZFP62, SERP1, OPA1, SPTY2D1, HACD2, FBXL3, ZC3H11A, ERBIN, LARS1, ZMYM2, FAM91A1, FRYL,
SAMD9, IFIH1, ZNF251, RAB3GAP2, SCYL2, ZNF732, SCAMP1, YWHAZ, PPP4R3A, ZNF845, PHF6, CARNMT1, INTS8, ZMYM1, ZNF451, TMEM87B, XPO1, CAPRIN1, SETX, FASTKD1, FHIP2A, MAN2A1, SESN1, ARL15, PTCD3,
EEA1, AASDH, ZNF623, FAM149B1, CRYZP1, EFCAB14, PPP2R3A, FOXN2, ICE1, SLC30A6, DMXL1, ZNF680, STT3B, MFN1, HCFC2, REV1, CD46, PALS2, DNAJC13, HACD4, SLMAP, ETAA1, DENND4C, ZZZ3, GABPA,
TSLIG2, NUDT12, MAT2B, GPBP1, ANKRD28, STRN, MORC3, PPP3CB, RIGI, WAPL, ZMYM4, ZNF107, HSD17B12, CMTR2, SLC35A5, PCMTD1, NPAT, IQGAP1, NUP205, ANKIB1, PKN2, OTUD6B, MIOS, NSD1, USP1,
PDIK1L, PWWP2A, FEM1B, KCTD3, ZBTB6, FKTN, PABPC1, SLC25A12, HEATR1, PPP4R3B, LMBR1, FBXW11, TMOD3, STAG2, EIF2AK2, TAB2, MSL2, SNX13, PHIP, FNIP1, ZBTB21, ZBTB10, MANEA, TASOR2, KLF3,
PGGT1B, ZBTB1, MTPN, PPM1A, TBL1XR1, MAP4K3, REV3L, GOLGB1, RIF1, SOS2, KIAA0232, TRIP11, RNF103, TOMM70, STXBP5, SLC33A1, DDX60, IREB2, GNAQ, GTF3C3, POT1, PDCD6IP, AK4, CTDSPL2, FBXL17,
OSBPL8, SF3B1, PPP4R2, TMED2, RMDN1, SRP72, FRS2, ZNF322, AGL, ADD3, MYSM1, CHUK, ZFYVE16, PTBP3, CEPT1, UBE2E1, TMED10, CFAP97, ZNF543, RAB3GAP1, ZBTB33, ZNF664, ZC3H10, COPB2, SPRED1,
CEP70, UBXN4, TMEM67, RAB2A, PLEKHF2, WASF5P, EXOC5, IFIT5, DOP1A, RLF, LMBRD2, RRM2B, PSMD5, CCDC117, SEC62, ZNF721, PAWR, ALG10B, MAL2, ZNF33B, PTAR1, ZNF770, TBK1, FYTTD1, TP53INP1

Transcription factor: ZHX1 (zinc fingers and homeoboxes 1)
